Organism: Homo sapiens
Source: Enrichr library Rare Diseases AutoRIF ARCHS4 Predictions
Set type: genes associated with a disease
Resource: https://amp.pharm.mssm.edu/geneshot/

Genes (200):
ACP2, ACP5, ACSM5, ADAP2, ADGRA2, ADH1A, AFM, AGXT, ALDH4A1, ANGPTL2, ANGPTL3, AOX1, AP3D1, APOA5, APOC1, APOC2, APOC4-APOC2, APOE, ARG1, ARHGAP31, ARHGEF10L, ARHGEF11, ARHGEF40, ASS1P5, ATRN,
C1QA, C1QC, C1R, C1S, C2, C3P1, C4A, C4B, C4BPA, C6, C8A, C8B, C9, CD14, CD151, CD276, CD68, CD81, CDC42BPB, CDC42EP1, CEBPB, CFHR2, CFHR3, CFHR4, CFHR5,
CHAD, CHPF2, CKAP4, CLCN7, CMKLR1, CNOT12, COL18A1, COL6A1, COL6A2, CPB2, CSF1R, CTSB, CTSD, CTSL, CTSZ, CYFIP1, CYP27A1, CYP2C8, CYP2C9, CYP2E1, CYP4A11, DPYS, EFEMP2, EMILIN1, EMILIN2,
ENG, EPHX1, F7, F9, FAM20C, FCGRT, FGB, FKBP10, FLNA, FPR3, FTCD, GAA, GAS6, GM2A, GNAI2, GNS, GPC1, GRAMD4, GRINA, GRN, GYS2, H6PD, HAO1, HGFAC, HMOX1,
HPR, HPX, HSD17B6, HTRA1, INF2, ITGB5, ITIH1, ITIH4, KIAA0930, KNG1, LAMB2, LAMP1, LHFPL2, LOXL1, LRP1, MAN2B1, MAT1A, MBL2, MEPE, METRNL, MFGE8, MGAT1, MGAT4B, MMP14, MRC2,
MTND4P20, MXRA8, MYO9B, NAGLU, NDST1, NFE2L1, NIBAN2, NUCB1, OAF, ORM1, ORM2, PAH, PC, PCOLCE, PDGFRB, PGAP6, PI4K2A, PLEKHM2, PLEKHO2, PLG, PLGLB2, PLXNB2, PLXND1, PNPLA6, POFUT2,
PPARD, PSAP, PXDC1, RAB3IL1, RAB7B, RP11-747H7.1, RP5-966M1.6, RRBP1, RXRA, SDF4, SDS, SELENON, SERPING1, SERPINH1, SGCD, SH3PXD2B, SIRPA, SKI, SLC12A4, SLC15A3, SLC22A1, SLC22A7, SLC25A47, SLC2A2, SLC38A10,
SLC39A13, SLCO1B1, SLCO2B1, SNX33, SORBS3, SOST, STAB1, SYDE1, TAT, TBC1D2B, TDO2, TFE3, TIMP2, TMEM127, TNS3, TREM2, TSPAN4, TTYH3, UGT1A4, UROC1, VASN, VSIG4, WDR81, YAP1, ZC3H7B

Gene list: Raine syndrome
